hip
Homo sapiens, Harmonizome dataset GAD Gene-Disease Associations

The laterally projecting region of each side of the lower or posterior part of the mammalian trunk formed by the lateral parts of the pelvis and upper part of the femur together with the fleshy parts covering them. (BRENDA Tissue and Enzyme Source Ontology, BTO_0001457)

Set type: disease
Association: gene-disease associations curated from genetic association studies
Measurement: genetic association by data aggregation from genome-wide association and other genetic association studies

Genes (198):
PHACTR1, NOX3, DLG2, SUCLA2, KCNS3, ARHGAP22, CNTN5, MEAK7, TACR3, FAM184A, EPHA6, FAM107B, GALNTL6, PCDH15, DDR2, PSD3, ADGRL3, LINC02909, ASCC3, PALM2AKAP2, MED13L, NRG3, KLHL1, CPNE3, HMGCR,
KCNMA1, CALN1, ZHX3, PTPRM, AFF2, COL21A1, CCSER1, TRANK1, VAMP1, PKN2, MAPT, EFCAB6, THSD7B, PRKG1, CSMD1, ABCB11, ESM1, PITPNM3, TCF7L1, TRDMT1, SAXO1, SDR9C7, MYOCD, TASOR, JAZF1,
PTPRG, MET, ADAMTSL1, EDN3, INO80, PTH2R, CPA6, SEMA5A, CSRNP3, RNF111, ARMS2, COL24A1, C2CD3, CACNA1D, KNL1, CDH19, CABCOCO1, GPC5, CASK, OCA2, STK32B, KCNH8, KRT77, LRFN2, BCR,
FAIM2, NFKB1, CNTN6, PPP4R4, DCC, CTNND2, DNAH8, ST18, NHS, NRG1, GSDME, AASS, EEIG2, TMTC2, DTNB, MECOM, ANKRD44, MAGOHB, WDR25, TSC1, PACRG, B3GLCT, MSRB3, SPTLC1, GABPB1,
AGBL1, CD2AP, MACROD2, SRGAP2, UBE2G2, UBP1, TENM4, TAMM41, FREM1, DPY19L1, MAGI2, SLC2A13, LMX1A, TRMT44, CERS6, LHFPL6, ACP6, CPNE4, CSMD3, DLGAP1, TECTA, AFAP1L2, PARP14, FAM135B, PSEN1,
DMD, KCNH7, MRE11, PPME1, MBP, SEPTIN10, ARHGAP6, CCDC66, CHD7, RELN, ADGRV1, PTPRD, ZFPM2, MYO5A, C3, OR51G2, SMC5, FRS2, NUP37, SGCZ, NPAS3, ANK1, CDH23, SPOCK3, PARD3,
RGS6, TBC1D8, JAM2, PHF20L1, ERCC3, DPP6, AUTS2, BAZ2B, F9, TARBP1, EPRS1, FLT1, GLRB, NEGR1, PKP1, PLCL1, RORA, TMEM9, ARSB, IRF2, FSIP1, TTN, GNRHR, TIAM1, MKLN1,
FBXL17, IL1RAPL1, NTM, ZNF12, PDE11A, CFAP418, DNAJC5B, PDE4D, PIEZO2, PLGRKT, CA10, CLCN3, COL13A1, USH2A, FMN2, PPP6C, TTC29, TSPAN5, FEZ2, NKAIN2, FNDC7, CPEB2, KCNB2
